Transcription factor: RORA (RAR related orphan receptor A)
Species: Homo sapiens
Database: TFLink, small- and large-scale evidence

Targets (248):
SMG8, HSPA9, RGS5, TAF1D, CSTF2T, TMIGD1, CUL4A, UQCC6, CDC123, NUDT5, C2CD2L, ATF7-NPFF, RUVBL1, GSTCD, SENP1, RAB18, TMEM69, PFKM, NDUFAF1, GANC, SLC27A5, NUBPL, IFTAP, TOR1AIP1, MCEE,
ZNF205, ATXN2, PLEKHM3, AHCYL1, NOSIP, YIPF2, MRPL1, ENPP3, RPS18, NSL1, DMAP1, USP30, LIMA1, AAR2, TIMM9, MLLT3, EEF1AKMT4, SMG7, EPS8, INTS5, RBM27, ALG10, TMEM87A, BIRC2, TMEM128,
NOP16, CENPP, TIMM29, GEMIN2, CALM3, MAN2C1, KCTD10, LSM5, IPO4, PRRG2, ZNF791, MITD1, SNRNP27, KIAA0586, NME2, CDK12, MNAT1, NUP153, MED23, MRPL48, TUBA1B, MARCOL, GTF3C3, NDUFC2, MPHOSPH10,
ECE2, HEMK1, BRF2, PPARG, GTPBP3, ERCC1, ZDHHC6, STX18, SNX13, POMP, GNPDA2, ALG3, PCLAF, CALM1, C12orf76, ADAP2, TUT1, RBM28, NME1, TMEM101, NKAP, HYCC2, NUDCD3, RPS7, UTP3,
ZNF408, APOA5, UQCC1, TRIP4, FAM228B, ARHGAP1, SLC39A3, ATF7, ATP5PF, VPS52, EEF1AKMT4-ECE2, MTMR4, H2BC13, MPLKIP, CCNA2, SUPT7L, BANF1, TEFM, MRPL30, GPBP1L1, H2BC9, ZMYND12, EPO, PEMT, E2F1,
ATF7IP, ZFAND6, DPAGT1, NUP107, HIGD2A, ZNF490, METTL16, INO80B-WBP1, VTI1A, WDR83OS, HDAC8, CCDC97, UMPS, KIF22, NUF2, ITSN2, PSMC2, ATP6V1G2-DDX39B, MTBP, NFKBIL1, YJU2, ZNF165, SLC1A3, UBE3B, NKAPD1,
ATP6V1G2, IFT56, RTTN, NR1H2, TTC23, RNF145, GOLGA3, GABPA, ANKS4B, CDC50A, CALM2, CSTPP1, DCP1A, NR1D1, H3C1, ZNF580, CYP19A1, INTS12, DNAJC2, IQCH, NGRN, CSDE1, SF3B6, THADA, MAT2B,
NLN, NDUFC2-KCTD14, TARS2, NDUFB3, GIN1, ZNF581, ALDH18A1, NSA2, VPS51, FEM1B, PHF14, GFM2, FKBP3, RPL27, USP54, TXNDC9, EIF1AD, TATDN3, INO80B, RRM1, SLC4A1AP, PCID2, TACO1, HMGN2, PNISR,
UFC1, MLH1, COPS4, TBC1D19, COX16, ZC3HC1, EIF3F, AHSA1, ISY1, SSPN, NXT2, PCM1, TXN2, SULT2A1, MCAT, ADPRHL1, NOL8, CLRN3, EIF5B, WDR24, VPS25, PIH1D2, BMS1, VIPAS39, SRSF7,
PPIP5K2, SEC31A, MTOR, SUGCT, ZSCAN26, TNPO3, DHRS7B, TMEM230, FANCM, PTPRO, WDR83, ZNF561, NPSR1, TMEM222, ELP3, EPM2AIP1, METTL15, H4C1, AHR, PIWIL2, MRPL13, SMIM20, HSD17B2
